Set: PMC9918458-41419 2023 5603 MOESM9 ESM.xlsx-S7-Supplementary Table S7 Clusters Of Relationship Within The ATC Specific Gene Module ATM
Species: Homo sapiens
Database: Enrichr library Rummagene kinases
Study: PMC9918458
Set type: gene sets mined from supplementary tables of open-access papers
Resource: https://rummagene.com/

Genes (46):
- ADAM12 (ADAM metallopeptidase domain 12)
- ANLN (anillin, actin binding protein)
- ASPM (assembly factor for spindle microtubules)
- BCAT1 (branched chain amino acid transaminase 1)
- BUB1B (BUB1 mitotic checkpoint serine/threonine kinase B)
- CCL20 (C-C motif chemokine ligand 20)
- CDKN3 (cyclin dependent kinase inhibitor 3)
- CENPK (centromere protein K)
- CEP55 (centrosomal protein 55)
- COL11A1 (collagen type XI alpha 1 chain)
- COL1A1 (collagen type I alpha 1 chain)
- COL1A2 (collagen type I alpha 2 chain)
- COL5A1 (collagen type V alpha 1 chain)
- CTHRC1 (collagen triple helix repeat containing 1)
- CXCL5 (C-X-C motif chemokine ligand 5)
- CXCL6 (C-X-C motif chemokine ligand 6)
- DLGAP5 (DLG associated protein 5)
- E2F7 (E2F transcription factor 7)
- INHBA (inhibin subunit beta A)
- LOXL2 (lysyl oxidase like 2)
- MELK (maternal embryonic leucine zipper kinase)
- MMP1 (matrix metallopeptidase 1)
- MMP12 (matrix metallopeptidase 12)
- MS4A4A (membrane spanning 4-domains A4A)
- MS4A4E (membrane spanning 4-domains A4E)
- NUSAP1 (nucleolar and spindle associated protein 1)
- PBK (PDZ binding kinase)
- PCLAF (PCNA clamp associated factor)
- PLAUR (plasminogen activator, urokinase receptor)
- PMAIP1 (phorbol-12-myristate-13-acetate-induced protein 1)
- POSTN (periostin)
- RRM2 (ribonucleotide reductase regulatory subunit M2)
- SCD (stearoyl-CoA desaturase)
- SERPINE1 (serpin family E member 1)
- SPP1 (secreted phosphoprotein 1)
- SRPX2 (sushi repeat containing protein X-linked 2)
- TDO2 (tryptophan 2,3-dioxygenase)
- TGFBI (transforming growth factor beta induced)
- THBS1 (thrombospondin 1)
- TMEM158 (transmembrane protein 158)
- TNFAIP6 (TNF alpha induced protein 6)
- TOP2A (DNA topoisomerase II alpha)
- TRIP13 (thyroid hormone receptor interactor 13)
- UBE2C (ubiquitin conjugating enzyme E2 C)
- UHRF1 (ubiquitin like with PHD and ring finger domains 1)
- VCAN (versican)
